Organism: Homo sapiens
Source: GeneSigDB
Tissue: Breast
Study organism: Human
Platform: RT-PCR
Source paper: PMID 17245340, SuppTable11

Genes (6):
DCD, DKK1, MYL5, S100A7, SCGB2A2, UBC

Signature: Breast_Forget07_15genes
Table I. List of overexpressed candidate genes in breast cancer compared to normal tissues  identified by cDNA (EST) and the SAGE DGED from the CGAP server.  ?-actin and ubiquitin C are referenced as ubiquitously-expressed genes. 1 - Unigene ID and names when available; 2 - Number of positive sequences from libraries prepared from breast tumors or selected normal tissues  among all available tags or sequences. Values are reported as number of positives/1 X 106 sequences; NA
